brf1
Homo sapiens, Harmonizome dataset GeneRIF Biological Term Annotations

BRF1, RNA polymerase III transcription initiation factor 90 kDa subunit. This gene encodes one of the three subunits of the RNA polymerase III transcription factor complex. This complex plays a central role in transcription initiation by RNA polymerase III on genes encoding tRNA, 5S rRNA, and other small structural RNAs. The gene product belongs to the TF2B family. Several alternatively spliced variants encoding different isoforms, that function at different promoters transcribed by RNA polymerase III, have been identified. [provided by RefSeq, Jun 2011] (NCBI Entrez Gene Database, 2972)

Set type: biological term
Association: gene-biological term associations from literature-supported statements describing functions of genes
Measurement: association by literature curation

Genes (10):
- BRF1 (BRF1 general transcription factor IIIB subunit)
- BRF2 (BRF2 general transcription factor IIIB subunit)
- JUN (Jun proto-oncogene, AP-1 transcription factor subunit)
- MAF1 (MAF1 negative regulator of RNA polymerase III)
- MAPKAPK2 (MAPK activated protein kinase 2)
- MTOR (mechanistic target of rapamycin kinase)
- PIK3CG (phosphatidylinositol-4,5-bisphosphate 3-kinase catalytic subunit gamma)
- PLK1 (polo like kinase 1)
- TBP (TATA-box binding protein)
- ZFP36 (ZFP36 zinc finger CCCH-type)
